Organism: Homo sapiens
Source: miEAA, NPInter mature

microRNAs (4):
hsa-miR-96-5p, hsa-miR-23b-3p, hsa-miR-1226-3p, hsa-miR-877-3p

microRNA set: ITPR3
